PMC7426400-Data Sheet 1.docx-17-ATF2 ATF2
Homo sapiens, Enrichr library Rummagene transcription factors

Study: PMC7426400
Set type: gene sets mined from supplementary tables of open-access papers
Resource: https://rummagene.com/

Genes (11):
CHD4 MYBL2 EGR1 NR2F2 RXRA HCFC1 JUND SREBF2 FOSL1 ZBTB7A TBP
